Set: URBR(WBbt:0004930)
Species: Caenorhabditis elegans
Database: WormEnrichr library Anatomic Associations WormBase 2018
Set type: genes associated with an anatomical structure

Genes (14):
ace-3, ace-4, cho-1, coel-1, flp-3, inx-12, inx-3, inx-6, inx-7, inx-9, nlg-1, sox-2, unc-17, unc-9
